Organism: Xenopus tropicalis
Source: Gene Ontology annotations
Aspect: molecular function
Evidence codes: IBA biological aspect of ancestor; IEA electronic annotation

Genes annotated directly (5):
- lpar1: enables, IEA; IBA
- lpar2: enables, IEA
- lpar3: enables, IEA
- lpar4: enables, IBA
- lpar6: enables, IBA

GO term: lysophosphatidic acid receptor activity
Combining with the phospholipid derivative lysophosphatidic acid, and transmitting the signal across the membrane by activating an associated G-protein.
Identifier: GO:0070915
Synonyms: LPA receptor activity
Parent terms: is a bioactive lipid receptor activity
